Organism: Homo sapiens
Source: Enrichr library Reactome 2022
Set type: genes taking part in a curated pathway
Resource: https://reactome.org/download-data

Genes (20):
CD247, CD3D, CD3E, CD4, CSK, HLA-DPA1, HLA-DQA1, HLA-DQA2, HLA-DQB2, HLA-DRA, HLA-DRB1, HLA-DRB3, HLA-DRB4, HLA-DRB5, LCK, PAG1, PTPN22, PTPRC, PTPRJ, TARP

Set: Phosphorylation Of CD3 And TCR Zeta Chains R-HSA-202427
